Organism: Homo sapiens
Source: Harmonizome dataset GeneSigDB Published Gene Signatures
Set type: PubMedID
Association: gene-PubMedID associations by PubMedID of publication reporting gene signature
Measurement: association by data aggregation

Genes (37):
- ACOX2 (acyl-CoA oxidase 2)
- ADGRL3 (adhesion G protein-coupled receptor L3)
- ADH1B (alcohol dehydrogenase 1B (class I), beta polypeptide)
- APBB2 (amyloid beta precursor protein binding family B member 2)
- CALD1 (caldesmon 1)
- CCR1 (C-C motif chemokine receptor 1)
- COL4A1 (collagen type IV alpha 1 chain)
- COL6A3 (collagen type VI alpha 3 chain)
- CPS1 (carbamoyl-phosphate synthase 1)
- CYP1B1 (cytochrome P450 family 1 subfamily B member 1)
- DAB2 (DAB adaptor protein 2)
- DEFB1 (defensin beta 1)
- EPB41L3 (erythrocyte membrane protein band 4.1 like 3)
- FABP4 (fatty acid binding protein 4)
- FN1 (fibronectin 1)
- GREB1 (growth regulating estrogen receptor binding 1)
- HP (haptoglobin)
- IGFBP4 (insulin like growth factor binding protein 4)
- JUP (junction plakoglobin)
- KLK10 (kallikrein related peptidase 10)
- KRT6A (keratin 6A)
- NNMT (nicotinamide N-methyltransferase)
- NPY1R (neuropeptide Y receptor Y1)
- PARD3 (par-3 family cell polarity regulator)
- PLA2G4A (phospholipase A2 group IVA)
- PTGER4 (prostaglandin E receptor 4)
- PVALB (parvalbumin)
- RAB31 (RAB31, member RAS oncogene family)
- RTN1 (reticulon 1)
- SDC2 (syndecan 2)
- SERPINE1 (serpin family E member 1)
- SLC27A2 (solute carrier family 27 member 2)
- SLC4A10 (solute carrier family 4 member 10)
- SPON1 (spondin 1)
- SWAP70 (switching B cell complex subunit SWAP70)
- TCIRG1 (T cell immune regulator 1, ATPase H+ transporting V0 subunit a3)
- TNC (tenascin C)

Gene list: 16144925-Table1
Study: PMID:16144925
Link: http://genesigdb.org/genesigdb/signaturedetail.jsp?signatureId=16144925-Table1
